Fetal Development-L1-STC2 TLX1 Positive Cells
Homo sapiens, Enrichr library Azimuth 2023

Set type: marker genes of a cell type
Resource: https://azimuth.hubmapconsortium.org/

Genes (9):
- COL1A1 (collagen type I alpha 1 chain)
- CXCL13 (C-X-C motif chemokine ligand 13)
- FBLN5 (fibulin 5)
- HBA1 (hemoglobin subunit alpha 1)
- HBG1 (hemoglobin subunit gamma 1)
- HBG2 (hemoglobin subunit gamma 2)
- STC2 (stanniocalcin 2)
- TLX1 (T cell leukemia homeobox 1)
- VCAM1 (vascular cell adhesion molecule 1)
